Organism: Mus musculus
Source: MSigDB 2026.2.Mm, Mammalian Phenotype Ontology

Members (5):
Aip, Apc, Brca2, Cyp11b1, Tmem35a

Set: MP_ADRENAL_GLAND_HYPERPLASIA
increase in the number of normal cells in normal arrangement in the adrenal gland, typically resulting in increased size
Exact source: MP:0009078
